Gene list: PMC10299596__F1
Species: Homo sapiens
Database: Harmonizome dataset PFOCR Pathway Figure Associations 2024
Description: BCR signaling pathway and BTKis resistance in CLL (Pathway Figure Optical Character Recognition, )
Study: PMC10299596
Link: https://pfocr.wikipathways.org/figures/PMC10299596__F1.html
Set type: pathway
Association: protein-pathway associations extracted from figures in published literature
Measurement: association by literature curation

Genes (8):
BCR BLNK BTK LYN MTOR PLCG2 SRC SYK
